Organism: Rattus norvegicus
Source: miEAA, GO Annotations indirect mature

microRNAs (1):
- rno-miR-21-5p

microRNA set: nose morphogenesis (GO:0043585)
